Organism: Schizosaccharomyces pombe
Source: PomBase single-locus phenotype annotations

Genes whose perturbation gives this phenotype (1):
- pma1 (P3-type proton ATPase Pma1): pma1-L18 (amino_acid_mutation, Not assayed or wild type, cell growth assay) PMID:20829365

Phenotype: normal growth on vanadate
A phenotype in which vegetative cell population growth is normal (i.e. indistinguishable from wild type) in a medium containing vanadate ions (VO4(3-)).
Identifier: FYPO:0007098
Synonyms: normal cell population growth in presence of vanadate; normal cell population growth on vanadate; normal cell population growth on vanadate ions; normal growth on orthovanadate; normal growth on vanadate(3-); normal vegetative cell population growth on vanadate
Parent terms: is a normal vegetative cell population growth
